Organism: Mus musculus
Source: Mouse Genome Informatics, Mammalian Phenotype annotations of single-gene genotypes

Genes whose perturbation gives this phenotype (3):
- Stau2 (staufen double-stranded RNA binding protein 2): Stau2<Gt(RRG396)Byg>/Stau2<Gt(RRG396)Byg> PMID:30979012
- Nlgn3 (neuroligin 3): Nlgn3<tm1Rhn>/Y PMID:22983708
- Arhgef5 (Rho guanine nucleotide exchange factor 5): Arhgef5<tm1.2Meg>/Arhgef5<tm1.2Meg> PMID:21029865

Phenotype: increased CNS synapse formation
greater frequency of the process of generating the initial connections between an axon and effector tissue or neuron
Identifier: MP:0004997
Parent terms: is a abnormal CNS synapse formation
